# Quinine

Organism: Homo sapiens
Source: Harmonizome dataset HMDB Metabolites of Enzymes
Set type: metabolite
Association: protein-metabolite associations by manual literature curation
Measurement: association by literature curation

A cinchona alkaloid that is cinchonidine in which the hydrogen at the 6-position of the quinoline ring is substituted by methoxy. (Chemical Entities of Biological Interest Ontology, CHEBI_15854)

Genes (17):
ABCB1 CYP1A1 CYP1A2 CYP2C19 CYP2C8 CYP2C9 CYP2D6 CYP2E1 CYP3A4 CYP3A5 CYP3A7 KCNN4 SLC22A1 SLC22A2 SLC22A4 SLC22A5 SLCO1A2

Link: http://www.hmdb.ca/metabolites/HMDB14611
